microRNA: hsa-miR-23b-3p
Species: Homo sapiens
Database: ENCORI (starBase), predicted sites supported by Argonaute CLIP-seq

Targets (2015):
WDR47 LUC7L3 SCAF4 SYT4 MTUS1 PIK3C2A IL21R BORCS7 TFRC LIFR FIP1L1 RRM2 MLLT10 CAMK2N1 SKA2 MT1E PRKCE TMEM101 CCDC50 TK2 VHL POMT2 INPP5A ZDBF2 AASDHPPT
ATP7B HSPH1 TP53INP1 SYNE1 EML4 PCDHA2 EPG5 SEMA6D PON2 PTPN21 RNF4 PAAF1 MORF4L2 PTBP3 NAT10 TRAM2 FMNL2 ZNF726 POGZ ATE1 SYT1 STT3B TCP11L1 KMT2A POLR1F
WNK1 MIMS2 INO80D UBE2K SIPA1L1 TRIM36 SENP6 ZNF558 ATXN7L3 FIGN CPLX2 ZYG11B RNF38 JADE3 TRUB1 SULF2 MED13L NAB1 C19orf12 SSBP2 ZNF124 NDST1 C17orf58 ZNF493 TSPAN3
CTBP2 RNF144B TMOD2 KPNA4 SEC24C SCN2A PCDHA9 CDC42BPA SLC36A1 ZNF761 YOD1 ANKRD50 VKORC1L1 TNRC6C C3orf52 ZNF699 TOX3 TMEM33 ZMYM2 STK4 BAG2 STX12 MANF NUDT12 PCDHA12
RUBCN CNTN1 ZNF629 ELF2 PGAP1 STX3 N4BP1 MBLAC2 SRPK1 ORMDL1 SSH2 PRUNE1 FUT9 HNRNPU HAUS3 UBA6 MOGS ZNFX1 ZCCHC2 SLC7A1 VTI1B TNFRSF10B TIA1 CHUK LRCH2
AC004687.2 NIPAL2 PRMT6 ZNF675 SMIM13 DHX33 PITPNA APLP2 ANGEL1 DMXL2 NUCKS1 ATP11B TNKS2 CDKL2 USP24 TJP1 ZBTB11 NLK EPC1 RIGI TRAPPC6B RNF152 HNRNPDL PCDHA7 SLC4A4
ASXL1 PCGF5 ANKHD1 ATXN10 GNA12 CFDP1 KCTD3 FOXP1 DCTN4 HAUS8 RAB8B TP53I11 KALRN NOL4L CYP51A1 ADARB1 PUDP SF1 EEF2K SELENOI SLC4A10 ZNF518B CEBPG EIF4EBP2 METTL3
TLE4 RAB2A ZNF234 LAMP1 SLC30A1 ELP5 NUDCD2 GNB4 GTF2E2 PNRC1 UBE2Q1 ADGRL3 NFE2L2 ELK1 MET LYSMD1 GNAS NEMP1 GFPT1 CTSB ROCK1 MGAT4A ERC1 STRN ADH5
TMX3 THRAP3 LSAMP CEMIP2 NT5DC3 LCOR ZNF24 PTGFRN BTN3A2 ZC3HAV1 ATP6V1B2 ZNF430 ZNF43 NAP1L5 ZNF317 USP28 MIA2 DNAJC6 SOX5 AL353795.4 DICER1 DLD F2R JDP2 PRKAR1A
SS18 MMGT1 SLC4A7 SLC35B4 ZNF518A MEX3C UBQLN2 H4C14 FOXL2 AVL9 ZNF257 MFAP3L GSDME ZNF585A TRIM33 WSB1 ARHGAP35 TNFAIP3 TRIB1 MATR3 NUP98 ETV5 PPIF ARL6IP1 ELOC
COL6A3 SH3PXD2A TMEM127 ZNF417 FDX1 AEN ZNF253 BCAS2 ADAM9 DMWD OXR1 AL358472.6 PCGF1 SNAI2 ATP5MJ TARDBP CD164 AKAP11 TOX RPL17-C18orf32 ARL8B NUS1 AC010132.3 CTNNBIP1 DYRK1A
NR1D2 DNAJC11 ZNF592 GCNT4 GOLM2 TRRAP ARL10 C9orf85 SLC39A14 RBM12 TMEM182 FGB LMLN HK2 CYBB CBFA2T2 PMEPA1 ALDH1A1 CHD2 CDKN2B VCPIP1 LBR RFWD3 EGLN2 XPO1
CNOT2 PPFIA2 BOD1L1 LRP6 SERINC3 CCDC43 AC091551.1 ARFGEF2 ZNF697 ERG28 NDUFC1 EMSY CANX CACUL1 SLC30A4 ARL15 NHLRC3 SMCO4 DCBLD1 DDX3Y RAP1B NOL11 BLTP1 SMAD3 SNCB
TIPARP ZNF717 DOK6 CMIP IL1RAP BACH1 ZBTB44 MYL12B MSL2 POU3F3 RSBN1 FASN LASP1 RREB1 HECTD1 CREBZF CMTR2 LEMD3 ADAM19 MRPL37 LDHB ZNF25 ZC3H14 EXOC5 HOXC4
PPM1D SPATA2 CLASP2 SEPTIN4 ENO1 IFNAR1 ARL14EP PNMA1 SETD1B SMARCD1 NEK6 SUCO C12orf76 ZNF626 ADCY6 ADD3 HOXA3 SLCO4C1 MAP4K3 TMPO SNX24 PRKD3 VEGFA MTDH PYURF
OLFM1 ZNF138 NR6A1 TOP1 MTCL1 LPIN2 SOD1 MAP1A GLO1 EEA1 ACVR1C DDX3X GGNBP2 AGO2 HEBP1 CEPT1 SLC19A1 TIMP2 CCDC174 APMAP MAN1A2 PPP2CA CTDNEP1 ARAP2 ZNF92
UBE2M LPL C6orf62 S1PR1 TRIM2 CD69 LPAR1 ATP1B3 FUT4 ALG11 DNAJB12 ADAMTS9 CLINT1 CXCL2 HNRNPR ANO5 ZIC2 CUX1 SPOPL TMTC3 SDC2 DTL ATP2C1 CDCP1 MAT2A
NXF1 TIPRL SMARCC1 NSD2 PSAP CCNF KDELR2 SERTAD4 FBXW11 IREB2 WSB2 PHF20L1 RPRD1A EDIL3 SGPL1 KIF5B BNIP2 ZNF208 SMAD5 TMEM150C SV2A TFPI2 KIF1A ASB1 MFHAS1
H2AZ2 CWC25 C1QL3 ZNF462 SLC16A2 MTR RNF217 SNX27 MAP3K20 ADGRL4 ZNF587 TGFBI TCIM KPNA5 SPRY4 TANK FUCA2 CDH1 DDB1 RASSF2 ERCC6L2 STK35 EBF3 JMJD1C PCDHAC2
TMED9 HELZ GATD1 FANCG NCOA1 HIVEP2 LRRC17 PFKFB4 TIRAP STARD7 WBP2 PHF6 CCDC32 ATXN2 TEAD1 CYBRD1 SNRPC NPM1 NUDT21 CLCN4 ZNF217 PAPOLG AC087289.3 UBE2D3 SCG5
C3orf38 APPL1 GATM SEC14L1 AIRIM KIF11 ATRN DOCK10 VRK3 TMA16 PEG10 MSL1 CPM GPR176 CDC50A CELF1 HNRNPA2B1 ATP8A1 HTT GHITM CNTN2 IPO5 TOMM20 CACYBP WNT5A
SFXN5 RASD1 MAPK1IP1L SPRY2 MAP3K1 MAPK1 GPSM1 FHOD1 TNS3 PEBP1 SLC1A1 RAI14 UBE2V2 STX6 SEMA5A DHFR DUSP5 PRTG REEP1 ZNF117 CLCN3 ENO2 CCNG1 PGAP3 NIPAL3
GSPT1 RAB4B-EGLN2 SKAP2 EXOC1 MFN1 DNAJC24 USP14 HACD2 CHD7 RASSF3 TOR1A XIAP NDUFA8 ZFHX3 RAB11FIP2 PJA2 TGFBR3 CNOT8 TRIOBP KIZ PRKCSH CILK1 SEH1L NTN4 RBM8A
TSLIG3A MTMR6 CPNE3 PI15 NIN AUNIP AC010323.1 TOPBP1 UTP25 DBR1 GNG12 KLF5 ADAM22 CTCF SRSF1 DDX21 MICU3 TMCC3 AL358113.1 ITFG1 RPN2 TET3 MAP3K3 AL135905.2 USP22
SIPA1L2 SEPHS1 DHCR24 PKP4 TATDN3 AUH GALNT10 MAP1LC3B FBN1 COL7A1 ZNF669 ZNF469 USP9X SEPTIN10 ONECUT2 DTNA SHTN1 FASTKD3 AC026464.3 MRPS35 CD48 NR4A1 TMEM64 ACER3 RCHY1
PNPO ITGB3 IGF2BP1 PCDHA8 C5orf15 ESRRG IQGAP2 SKP1 ELL2 SSR3 GLI3 PARD6B THSD1 ACTN2 SYNRG SACS PURA SLC16A6 B4GALT5 SNX5 EPDR1 RBM12B ATXN7L3B PPFIBP1 LINGO1
GTF3C4 YWHAE NUP43 DCUN1D1 WASF2 HS6ST3 ZNF543 CNOT6L MBTD1 WWC2 KPNB1 ABCA1 OTUB1 ZMYND11 FAT1 TADA1 ACVR1B TRIM59 SPIN4 NCBP3 KCNK1 NCOA2 BET1 ARHGEF5 ATP13A3
PTGER4 YES1 JAK1 BMPR2 HAUS6 SUV39H2 PPM1K SSRP1 KRIT1 TMEM250 CDIN1 FBXO28 ZMPSTE24 FILIP1 SDE2 SLC44A5 ZNF236 PDE4B LHFPL2 PAX5 PLAG1 AC092329.3 SFT2D1 ELAVL1 TGFB2
LZTS3 LRPPRC TBX5 COL1A2 NRGN JARID2 ACAP2 AP1S2 ENPP5 FERMT2 MAP3K8 AZIN1 CNN2 TTPAL POLM PDF CAPRIN1 ZBTB1 WSCD1 CADM3 AL353671.1 TNRC6A ZBTB43 TBC1D9 FRZB
EHF THSD4 FBXO10 TTC19 ZNF681 HSPD1 RIF1 KMT2C SEL1L SETD7 THAP6 PUM2 PDGFA SPIN1 ZNF140 SESN3 TNPO1 SPTSSB BCL2L11 WHAMM PCDHA3 ZNF141 SPTBN1 RLIG1 PRXL2C
SF3B3 COL1A1 TAF1D SH3BP5 URGCP WASF3 FNDC3B SLC38A2 ZNF189 PPWD1 IPO8 GK5 ANKFY1 PBXIP1 PRR14L GRK2 TLK1 NAPEPLD SLC19A2 PLAGL2 AFP TTLL7 ELAVL2 ZNF765 ZBTB41
ITGAV VPS4B GALNT1 NPEPPS SWAP70 SPRED2 EAF1 PTPRJ CCNL1 KIAA1549 ARPP21 PCDHAC1 SPARC MT2A SEC16A ZNF207 DAG1 PTK2B RNF138 GNAI3 DCP2 NRXN3 PLEKHH1 COX20 MRPL54
UBR1 ERBIN LRIG1 CCSAP STX17 ANGEL2 TGFA RAB35 PAK2 DAPK1 PDK4 IRF2BP2 ZNF343 FBXL18 FUCA1 ZNF664 REPS2 TBC1D4 HHIP POLR3F PPP2R5E YY1 ZNF682 RAD21 HOXB6
ZEB1 ZNF525 SYS1 ZNF227 SLC6A6 NECTIN1 BTBD8 CPD SSR1 STRADB NAF1 SLC7A2 UBE2D1 RETREG1 ADGRA3 CCND1 SLC8A1 PIKFYVE CCZ1 OBI1 SCYL1 HNRNPA3 XPNPEP3 HECTD3 RPS10-NUDT3
YTHDF3 SAMTOR LPP HEXIM1 DBNDD2 ABCD1 DIDO1 PPM1A KMT2D TMEM167A KLHL12 SLC38A9 NCOA6 RIN2 CD55 TMEM68 MRPL35 ZBTB2 MAML1 SPCS3 OSBPL8 ERN1 ERI1 NACC1 ADAM10
ARRDC3 FBN2 DEF8 TENM3 ATAD1 ROBO1 MADD RNF169 SNUPN MDK RHOB PAFAH2 CTR9 CCK RASGEF1B TMEM70 SWT1 NIPA1 KDR AC118553.2 CPTP LSM14A ZNF740 NRCAM CCDC186
TUT4 MYZAP FGD6 RESF1 AIFM2 RTF2 USP31 PPAT RBM27 SND1 NPR3 CNOT7 DDX5 IDI1 GFRA1 ARK2N HSPA12A INSR TMEM132B DCAF12 EZH1 TMEM109 NCOA3 SMAD4 FAM180A
ZCCHC14 AFF1 UMPS NAA50 SLC27A1 SMG1 ZNF429 ZFP36L1 BLM VPS50 LTO1 ZNF680 PRKAR2B IPCEF1 FAM120AOS SNRK CD274 HMGN4 EOGT GAB2 TFPI PHACTR2 EDEM1 NAP1L3 USO1
LARGE1 TAL1 UQCRFS1 CLMP GNPDA1 PMAIP1 TSPYL4 UBE4A CDC23 ARRDC4 CPOX MESD GNPTAB FAM222B TOP2A ETNK1 GPR180 CHGB CD200R1 FSAF1 TMED10 ENC1 CCNT2 CLDND1 ATP11C
HIF1AN LPGAT1 C11orf24 MTPN TMEM263 SVIP IPPK EFR3A PNMA2 BCAP29 FLVCR1 TRIM35 PPP1CB SIX4 SETD2 ZNF91 SPSB4 SERPINE1 WEE1 TMED5 NDUFA2 KLHL5 BNIP3L USP53 MIER3
CFL2 FNIP2 SYNJ1 DEK NHERF1 NUP210 PRDM2 TNS4 MAP3K2 YTHDF1 TRAPPC11 SYNJ2BP RAB39B IPO9 SATB1 FAM169A INSIG1 ERH TPM1 LIMA1 BRWD1 SH3RF1 ZNF212 STAT2 KLF3
FGF7 PRRG4 KIF21B RAPGEF2 STS RCBTB1 HMG20A ZNF732 BBX ZIC1 PEX2 WASHC4 PCDHA4 UNC13A SIKE1 GPBP1 SLC7A11 ADNP EIF2B4 PRDX3 THRB PVR PIP4K2B SLC7A6 PNRC2
CLK2 TGIF1 ZBED1 SMIM30 SFXN1 MARCKS AC092143.1 KLHL24 HNRNPL DENR GOLT1B OTUD4 MCFD2 XPO6 VCAN RGS5 HIC1 FAM131A BPNT2 PANK3 NUAK2 TRPS1 DDX47 NLGN1 DCK
SPOCK1 PTP4A1 TBC1D2B PDIA6 PLAU PREP ZNF506 PCDHA1 MBNL1 PCDHA10 ZNF718 LRRC4 TMEM50A SLC25A24 FAM171A1 DCBLD2 C8orf33 BECN1 ANP32B MRTFB RNF2 PWWP2A ZNRF2 ZNF696 RO60
UBN2 FAM199X AKIRIN1 ITGB1 TRIP11 THY1 FANCA NONO ZNF480 ASNS SDCBP POM121 SEC62 RNF146 EREG PNPLA8 KPNA1 PIP4K2A SLC17A5 TMX1 LIN28B NTRK3 CHL1 PDE7A ZNF627
FGD4 PTN PIGK PSD3 PDE8A ZZZ3 ZNF708 ZNF569 NHLRC2 PTPN14 PTPN11 RBM25 KHSRP PPME1 MRPS23 ZNF263 TDP2 ZNF267 STRN3 GPAT3 ALDH9A1 PBX1 SEC23IP TTL MRPL38
HIPK3 ATXN7 RRP15 EID2 ASH1L MYO9A NCOA4 FMR1 MIDEAS LMAN2 CBX5 CLK3 SAMD9 SECISBP2 KCNK5 HES1 AC244197.3 ACVR2A TUBB3 SYS1-DBNDD2 GFOD1 RCN1 BTLA ZBTB18 ZFHX4
TRIM23 BOK CXCL5 STRN4 MTERF4 TOP2B ZNF148 GPX3 PBRM1 CEMIP KLF12 ZNF451 PEX19 TMOD3 SH3BP4 G3BP1 FLNB PPP1R12A MINDY2 DNAJC30 TMEM87B RNF213 SLC5A3 GABRB2 KITLG
XKR8 HAS2 HEY1 ZNF273 HMMR UQCR10 HMGN3 APAF1 FSD1L RYBP DENND4C NMNAT1 ZNF714 PEX5L ASAP1 SORBS2 IFI6 PRRG1 HOXD10 BMI1 ICE1 ZNF805 ZKSCAN1 ALMS1 ZNF521
EXOC8 RIDA NECAB1 RFK SEPTIN11 HIPK1 FAM171B FDFT1 FOXK1 DDIT3 SNTB2 GNL3L MIDN HLA-B PALLD FRMD6 ZNF292 PRP4K ABCA5 KIAA0040 CCL2 MTF1 CD109 DAB2 TAOK1
HP1BP3 AFDN POLR2M PCDHA11 VEZF1 QSER1 HEATR5A EDNRA PCNX4 TENT5A PALM2AKAP2 HAPSTR1 DNAJB4 ZNF800 IDH1 PAXBP1 TMEM245 CMTM4 RPS6KA5 EPS15 STXBP6 BICD2 FAM107A SLC9A6 NAA15
TTBK2 EIF2A PRCP WAC CENPB SNRPE CPEB4 PRLR ABLIM1 PACS1 TJP2 NUDT3 TMED7 CD59 JAM2 ACTR2 ZNF226 SLC25A36 ORMDL3 MAP4K4 TSNAX PALS1 SLC2A13 PURB SMC1A
ZNF320 ID4 SESN2 CGGBP1 ARF3 MAP4 ATXN7L1 PDE8B UFM1 N4BP2L2 POMK LANCL1 MFSD1 MIER1 ATP1B1 MAP3K21 CCDC28A FGF12 EFNA5 SKIL ZFP62 PIK3R3 MYB ARID3B SNX25
STAT3 ERO1A NALF2 SIK2 ENPP4 ZBTB37 RAP2A CREBRF PDCD4 MRC2 HYCC1 PGRMC2 RAB13 RNF111 PIGY ZNF281 EPAS1 RBSN NOAZFP WASF1 TICRR DYNC2LI1 PTPRB KBTBD8 ITCH
DCLK1 ZNF468 PNPLA3 ITGB8 DCUN1D5 PRKDC CPSF6 SRPK2 SLC38A12 ZNF114 FAM234B KCNAB1 MAPRE1 PPP1R14C HNRNPF CBLL1 RANBP6 FGF5 SEPTIN3 NACC2 ZC3H12C TMEM38B PHLDA1 PKP2 N4BP2L1
UBE3A MOB1B LIPT2 ST6GALNAC3 MRS2 MARCHF5 COL12A1 ATRNL1 GALNT11 EEIG2 SGK1 NFIB SLC20A1 WIPF1 FAM107B ZC3H8 ACTG1 ABL2 MTURN APOLD1 CAVIN2 DUSP3 RIC1 ZDHHC17 FOXB1
CCDC138 LONRF2 MAPK14 ATP2B2 PAIP2 ZBTB33 DIP2B MRPL4 ZNF655 MAPK6 ZNF280C FLRT2 CBX2 HMGB2 C11orf58 PPP2R1A MTMR3 ZNF730 ZNF445 LITAF DHX15 NOP56 NIPSNAP2 B4GAT1 EIF3F
EFCAB14 ERGIC1 GPATCH2 STAT5B ATP5MK BTBD3 GXYLT1 RETREG3 TBC1D20 ITGA1 NFIA KHNYN ERMP1 AC068896.1 DIRAS2 GINS2 SLC39A10 COL6A1 HDAC2 RAB3C TMEM170A ARF6 SRSF6 LRRC8C FAM89A
TPI1 RUNX1 CPNE8 EPM2AIP1 SIRPA UHMK1 LYRM7 ALG2 PCDHA6 AC005324.3 FNTA ERRFI1 USP9Y OGT MIGA1 FRMD8 ZBTB39 BTBD1 ATP6V1C1 RHOT1 ACVR2B CASP3 RFFL RAB10 ADCY1
RCOR1 DYNLT1 RSPH3 GGCT PM20D2 PPP1R3C SAFB2 PNN PIP5K1C KCTD20 CACNB2 TERF2 PRELID3B TRIM25 HMGXB4 FRY GOLM1 PTK2 SLC71A1 ZNF737 ICMT LRRC40 NDUFA7 PROSER1 ZNF107
FBXO3 UBE2Z TRMT10A ATG13 PARVA SAR1A EZR RPS6KA3 FRYL WTAP SNCA GEMIN2 ATP6V1E1 CELF2 LAMTOR1 BMP2K DAZAP2 ABI3BP SLC39A13 TRIM37 RBM47 ZNF721 LTAP1 HOXB4 TRPM7
FAM217B SAFB KLHL15 MDFIC HDDC2 TEX15 TFAM ARNT2 AGFG1 CLDN1 TACC1 NDC1 CDC73 HEG1 ARL2BP UBTD2 KIF1B HIPK2 GIMAP7 CALU NCAPG SRF DSC2 SERINC1 ELF4
IGDCC3 FRAT2 ACSL4 SBNO1 CDK17 MID1 RAD50 RFX3 GPRC5B EPB41 AGAP1 ZNF12 EIF1AD WDR48 LRRC58 TMEM128 CTNND2 MDM2 MYCT1 ZNF326 UBAP2 RPL31 PIK3R1 FAM168B VAMP7
RDH10 SLC30A3 SNX30 SGPP1 CD47 SNAP29 GLCE RRAS2 IL11 ZNF254 GCC2 ZBTB34 MCL1 PAFAH1B1 ZNF724 PHF10 ECHDC1 FAM110B CPSF7 RTN3 TSN OXCT1 BMF ITM2C MKLN1
SMURF2 MAK16 PRDM1 FZD5 ERLIN2 C2orf69 VPS35 TMEM178B ZBTB21 AKAP12 PLXNA1 MBOAT2 VAPA MRPL44 IRS2 TSPYL5 KDM7A MTMR9 AP3B1 CDV3 TXNRD1 COQ7 ARHGAP20 CEP350 CASD1
REEP5 KMT5A DCP1A ZIC5 HAS3 LARS2 INHBE DBT MAPK9 COL21A1 WASL PTAR1 TMF1 MRC1 PEAK1 CHML ORC4 ELOVL5 DCLRE1B TUSC2 CSGALNACT2 CTPS1 ZNF329 DZIP3 SLC12A2
ZMYM4 NAP1L1 SDHAF2 RAD23B HYCC2 CAMSAP2 CCDC71L MTERF1 ZNF100 ABI2 KLHL28 TEK AMFR GPCPD1 AC078815.1 SMCR8 TRAPPC2 VCL ST8SIA3 SPECC1L ARPP19 ITM2A UBR3 NDUFA5 FUBP3
BAZ2B TRAK1 WDR7 GUCY1B1 DYRK2 RNF10 B4GALT3 NPAT GSK3B EEF1AKMT2 ZNF786 NEFL MAP3K5 SET JCAD ACAT1 ZNF260 RBM26 TGFBR2 APP RNF19A AUTS2 UBE2G1 LIN7C PCDHA5
PCMTD2 KCTD12 STX16 ARMC1 ZC3H13 PHC2 CAMK2D PPARA BTG2 CPEB3 DCUN1D4 FOXJ3 FBXO11 WDFY1 MTMR4 ASF1A SATB2 AC116366.1 ZNF275 COL5A2 PTPRE ZHX1 CRISPLD1 GET1 ZNF616
ZNF286A CDS2 DLX2 FYN CD93 TRAK2 PRDM13 WDR37 G2E3 CLTC ARHGAP17 PKDCC GTSE1 MARCKSL1 MAP2K4 RAB3GAP1 MED4 BAZ2A SLC9A1 CRTAP GID4 USP46 LMNB1 RAP2B NR5A2
TP53INP2 COG8 MYO6 PTP4A2 MOSPD1 LAMTOR3 KDM4A ITSN1 LARP4 ATMIN TMEM248 PIGS ARHGAP5 FZD3 SLC1A3 EPN1 GJA1 VCP PRKACB SCAMP4 DEPDC1 HSPA13 RAP1A RAB14 MACF1
SLC25A4 MFSD8 CEBPA SUMO1 CENPC PCDHA13 C1orf198 SDF2 TAF9B JAZF1 JAM3 ATP2B4 PTEN XPO7 TLNRD1 STAU2 ARPC1A SMIM3 SMAD2 SOWAHC PCLO UBL3 POM121C CARD8 ATG16L1
SMS MIEF1 XRN1 LTV1 EIF1 GOLIM4 IRAK2 MAPK10 DENND5A MCM4 ZMIZ1 NOTCH2 ZNF512 TMEM170B PPP6C TBC1D24 EIPR1 RAD1 PNISR GABRB3 YWHAG LIPA RACGAP1 IPMK AHR
CALCRL FNBP1L MBNL2 C8orf58 AMOTL1 OLA1 CHSY1 ZNF644 GOLGA7B CREBBP PSMA2 ADIPOR2 THOC2 CNOT4 MRPL50 RPRD2 SAMD8 CPSF4 COX15 MAP2K1 PAPOLA LMBR1 DPY19L4 B4GALT1 NRXN1
NEK7 METTL13 POU2F1 CNOT6 SEC23A TXNIP RNF149 EIF1AX RDX OCIAD1 COL4A5 MYNN ANKRD52 HS6ST2 GRIK2 PRKCI BBS10 SETX ZNF382 ZNF230 GCH1 DDAH1 PTPN4 AFAP1L1 ANKRD10
GOPC JAG1 ATP2B1 NDFIP2 MSMO1 ABHD15 ZNF678 SEPTIN2 ZNF431 MOB1A SETD5 TOB2 ZSCAN18 RAB3IP CNNM2 NCBP1 OSER1 BDKRB2 LIMK2 CPEB2 ZNF419 ANXA2 RRM2B MGA ANKRD13C
PDPK1 WDR36 IL6R OPALIN UTP14C RIPOR2 FHIP2A QKI GLS ATG2B SPTY2D1 UBE2O HDGFL3 VDAC1 FNIP1 GLYR1 FBXO30 NUP50 PTPDC1 C18orf32 CDK6 MAP7D1 SEC24A APPBP2 FRK
TSHZ3 STEAP2 RPIA ST7 INTS1 NOL4 BLCAP KLF10 ARSJ CSNK2A1 QSOX2 NEDD4 CNTNAP5 PAK6 GINS1 SUPT4H1 HSDL1 RNF141 HOXC11 LRCH1 NUFIP2 RC3H2 CDC42SE2 CKAP4 AGO1
TMED2 SYNPO2 DCUN1D3 FOXN2 SLC38A1 AP3S1 ERBB4 SHB HS2ST1 PTPN1 H3-3B UQCC1 CDC42 SYPL1 DUS4L-BCAP29 TBCA PKIA IVD CXCL12 HNRNPH3 CDC50B G3BP2 CA2 MEX3D SLC11A2
UBE2R2 EIF4E FNBP4 DNAJC12 PKN2 METTL2A SOX21 IRF2 AGPAT3 RIT1 PXDN HMGCS1 RAB6B CDYL DNAJB6 ADNP2 AEBP2 GCOM1 TSR2 FKBP5 CLDN12 STAM2 THBS4 AFF4 B4GALT6
MIS18A BLTP3B IDS ZNF579 TXLNG FBXO32 RMDN3 FAT3 HSP90B1 TAX1BP1 CASP7 TNRC6B SETDB1 VAT1L KIF2A
